Organism: Homo sapiens
Source: miEAA, NPInter mature

microRNAs (130):
hsa-miR-100-3p hsa-miR-106a-3p hsa-miR-106b-3p hsa-miR-1179 hsa-miR-1206 hsa-miR-1227-3p hsa-miR-124-3p hsa-miR-1256 hsa-miR-1272 hsa-miR-1276 hsa-miR-1283 hsa-miR-129-2-3p hsa-miR-1294 hsa-miR-130a-3p hsa-miR-1323 hsa-miR-135a-5p hsa-miR-135b-3p hsa-miR-142-3p hsa-miR-148a-3p hsa-miR-148b-3p hsa-miR-149-3p hsa-miR-153-3p hsa-miR-154-3p hsa-miR-155-3p hsa-miR-17-3p
hsa-miR-18b-3p hsa-miR-192-3p hsa-miR-194-5p hsa-miR-202-3p hsa-miR-20a-3p hsa-miR-20b-3p hsa-miR-2116-3p hsa-miR-215-5p hsa-miR-216a-3p hsa-miR-218-2-3p hsa-miR-22-3p hsa-miR-2276-3p hsa-miR-23a-3p hsa-miR-23b-3p hsa-miR-23c hsa-miR-24-1-5p hsa-miR-24-2-5p hsa-miR-29a-3p hsa-miR-29b-2-5p hsa-miR-29c-3p hsa-miR-300 hsa-miR-3065-3p hsa-miR-3121-3p hsa-miR-3143 hsa-miR-3146
hsa-miR-3163 hsa-miR-3167 hsa-miR-3168 hsa-miR-32-3p hsa-miR-323a-3p hsa-miR-331-3p hsa-miR-335-3p hsa-miR-340-3p hsa-miR-361-3p hsa-miR-373-3p hsa-miR-374a-3p hsa-miR-376a-5p hsa-miR-381-3p hsa-miR-4252 hsa-miR-4263 hsa-miR-4277 hsa-miR-4284 hsa-miR-4287 hsa-miR-4294 hsa-miR-4302 hsa-miR-4311 hsa-miR-4313 hsa-miR-4327 hsa-miR-4328 hsa-miR-433-3p
hsa-miR-4458 hsa-miR-448 hsa-miR-449b-3p hsa-miR-4500 hsa-miR-483-3p hsa-miR-491-3p hsa-miR-493-3p hsa-miR-497-3p hsa-miR-499a-3p hsa-miR-506-3p hsa-miR-508-3p hsa-miR-517b-3p hsa-miR-519d-3p hsa-miR-520d-3p hsa-miR-520g-3p hsa-miR-520h hsa-miR-524-3p hsa-miR-526b-3p hsa-miR-544b hsa-miR-545-3p hsa-miR-548a-3p hsa-miR-548c-3p hsa-miR-548d-3p hsa-miR-548e-3p hsa-miR-548f-3p
hsa-miR-548o-3p hsa-miR-548s hsa-miR-548x-3p hsa-miR-551a hsa-miR-557 hsa-miR-5590-3p hsa-miR-561-3p hsa-miR-568 hsa-miR-574-3p hsa-miR-577 hsa-miR-579-3p hsa-miR-583 hsa-miR-592 hsa-miR-595 hsa-miR-597-5p hsa-miR-604 hsa-miR-616-3p hsa-miR-624-3p hsa-miR-629-3p hsa-miR-647 hsa-miR-648 hsa-miR-655-3p hsa-miR-657 hsa-miR-668-3p hsa-miR-7-1-3p
hsa-miR-7-2-3p hsa-miR-876-3p hsa-miR-885-3p hsa-miR-93-3p hsa-miR-98-5p

microRNA set: KPNA4
